Organism: Caenorhabditis elegans
Source: WormBase phenotype annotations

Genes whose perturbation gives this phenotype (3):
- pir-1 (RNA/RNP complex-1-interacting phosphatase homolog): (allele) WBPaper00027057
- rde-8 (RNase NYN domain-containing protein): (allele) WBPaper00046393
- sec-5 (Exocyst complex component 2): (allele) WBPaper00027057

Phenotype: siRNA processing defective
Animals are unable to produce or maintain short interfering RNA (siRNA) from double stranded RNA (dsRNA). siRNAs are required to initiate interference of gene expression.
Identifier: WBPhenotype:0002145
Parent terms: is a RNAi response variant; is a siRNA expression variant
